PMC3672751-bcr3403-S9.XLS-up In 3 datasets-Unnamed 5
Homo sapiens, Enrichr library Rummagene signatures

Study: PMC3672751
Set type: gene sets mined from supplementary tables of open-access papers
Resource: https://rummagene.com/

Labelled up (10):
B3GNT5, BCL11A, CD83, DNMT3A, HDGF, IGF2BP3, PROX1, PTDSS1, SOX11, TPX2
